Organism: Mus musculus
Source: miEAA, miRBase Seed family mature

microRNAs (1):
mmu-miR-380-5p

microRNA set: UGGUUGA
